# negative regulation of blood vessel endothelial cell migration (GO:0043537)

Organism: Homo sapiens
Source: miEAA, GO Annotations mature

microRNAs (19):
- hsa-miR-640
- hsa-miR-200b-3p
- hsa-miR-212-3p
- hsa-miR-492
- hsa-miR-132-5p
- hsa-miR-101-3p
- hsa-miR-193a-5p
- hsa-miR-15b-5p
- hsa-miR-152-3p
- hsa-miR-505-3p
- hsa-miR-24-3p
- hsa-miR-129-5p
- hsa-miR-137-3p
- hsa-miR-503-5p
- hsa-miR-133b
- hsa-miR-424-5p
- hsa-miR-92a-3p
- hsa-miR-204-5p
- hsa-miR-10a-3p
